Organism: Homo sapiens
Source: Harmonizome dataset DisGeNET Gene-Phenotype Associations
Set type: phenotype
Association: gene-phenotype associations curated from genetic association studies
Measurement: genetic association by data aggregation from genome-wide association and other genetic association studies

Genes (57):
ACVRL1 ADRA2B AGRN AK9 ALDH2 ALG8 ASXL1 BRCA2 CHAT CHRNA1 CHRNB1 CHRND CHRNE COL13A1 CRP CYB5A CYB5R3 DNAH11 DOK7 ENG FANCD2 GJA1 HBA1 HBA2 HBB
HBG2 KCNMA1 LMNA LRP4 MMP21 MUSK MYH10 MYO9A PCK1 PPARGC1A PRKAG2 PSAT1 PSEN1 RAPSN RBM10 SCN2A SCN4A SFTPB SFTPC SLC18A3 SLC25A1 SLC25A20 SLC25A3 SLC2A1 SLC5A7
SNAP25 SYT2 TGFB2 TMEM260 VAMP1 ZIC3 ZMPSTE24

Gene list: Cyanosis
A bluish or purplish discoloration of the skin and mucous membranes due to an increase in the amount of deoxygenated hemoglobin in the blood or a structural defect in the hemoglobin molecule. (Human Phenotype Ontology, HP_0000961)
Link: https://www.disgenet.org/browser/0/1/0/C0578475
